Organism: Mus musculus
Source: miEAA, miRTarBase mature

microRNAs (1):
- mmu-miR-206-3p

microRNA set: Hmgb3
